# SH3 domain binding

Organism: Bos taurus
Source: Gene Ontology annotations
Aspect: molecular function
Evidence codes: IEA electronic annotation; ISS sequence or structural similarity

Binding to a SH3 domain (Src homology 3) of a protein, small protein modules containing approximately 50 amino acid residues found in a great variety of intracellular or membrane-associated proteins.

Genes annotated directly (1):
- GJA1 (gap junction protein alpha 1): enables, ISS

Genes annotated directly: enables, IEA (27):
ADAM15, AKAP5, ARHGAP31, CBL, CRB3, CYBA, DENND1A, DRD4, EFS, FMN1, GPX1, GRB2, HCLS1, LANCL1, MYPN, NCF1, NOXA1, PTPN12, PTPN22, REPS1, RUFY1, SGIP1, SH3BP5, SH3BP5L, VASP,
WAS, WASF2

Identifier: GO:0017124
Parent terms: is a protein domain specific binding
